Chronic granulomatous disease
Homo sapiens, PanelApp Australia gene panels (green: diagnostic grade; amber: borderline; red: low evidence)

This panel contains genes that cause chronic granulomatous disease. Chronic granulomatous disease (CGD) is an inherited defect in phagocytic respiratory burst that results in severe and life-threatening infections in children.

Parent terms: is a Immunological disorders

Genes on the panel (8):
- G6PD (glucose-6-phosphate dehydrogenase): green, (x-linked; Hemolytic anemia, G6PD deficient (favism) MIM#300908) PMID:34175765 PMID:27458052
- NOD2 (nucleotide binding oligomerization domain containing 2): green, (monoallelic; Blau syndrome MIM#186580; granulomatous disease) PMID:26164256
- NCF1 (neutrophil cytosolic factor 1): green, (biallelic; Chronic granulomatous disease 1, autosomal recessive, MIM# 233700) PMID:2011585 PMID:11133775
- NCF4 (neutrophil cytosolic factor 4): green, (biallelic; Granulomatous disease, chronic, autosomal recessive, cytochrome b-positive, type III MIM#613960)
- CYBA (cytochrome b-245 alpha chain): green, (biallelic; Chronic granulomatous disease, autosomal, due to deficiency of CYBA MIM#233690) PMID:2770793
- CYBB (cytochrome b-245 beta chain): green, (x-linked; Chronic granulomatous disease, X-linked MIM#306400) PMID:2556453 PMID:1710153
- NCF2 (neutrophil cytosolic factor 2): green, (biallelic; Chronic granulomatous disease due to deficiency of NCF-2 MIM#233710) PMID:7795241 PMID:10498624
- CYBC1 (cytochrome b-245 chaperone 1): green, (biallelic; Chronic granulomatous disease) PMID:30361506 PMID:30312704
